MYELOMA LB SUBGROUP UP
Homo sapiens, SignatureDB (Staudt laboratory)

Genes (46):
ADAM22, ARID5B, ARNT2, BIK, BOC, C1orf226, ADTRP, CACNB3, CFLAR, CGREF1, COL9A2, COPZ2, CSF2RB, CTTN, CYBRD1, EDN1, FLNB, HES5, IZUMO4, KCNJ11, MATCAP2, LOC100505875, LOC283454, LOC338620, LYPD6B, MAP4K3, MAST4, MBD2, NAMPT, NTHL1, P2RX5, PARP15, PCGF5, PECAM1, PHACTR3, PLEKHA7, PLS1, PLXNA1, PPP1R14A, RASGRP1, RELL1, SAMD3, SLC39A6, SMAP2, SRGAP2C, USP53
